Organism: Homo sapiens
Source: Enrichr library GWAS Catalog 2025
Set type: genes mapped to variants associated with a trait
Resource: https://www.ebi.ac.uk/gwas

Genes (19):
- ALCAM (activated leukocyte cell adhesion molecule)
- ANXA1 (annexin A1)
- DAAM1 (dishevelled associated activator of morphogenesis 1)
- ELOVL7 (ELOVL fatty acid elongase 7)
- FBXO11 (F-box protein 11)
- FOXO3 (forkhead box O3)
- KIAA0586 (KIAA0586)
- LYPD6B (LY6/PLAUR domain containing 6B)
- MAP3K7 (mitogen-activated protein kinase kinase kinase 7)
- MAST4 (microtubule associated serine/threonine kinase family member 4)
- MOV10 (Mov10 RNA helicase)
- MSRB3 (methionine sulfoxide reductase B3)
- NFIX (nuclear factor I X)
- NHSL1 (NHS like 1)
- NSF (N-ethylmaleimide sensitive factor, vesicle fusing ATPase)
- PRSS12 (serine protease 12)
- RSPO3 (R-spondin 3)
- SHTN1 (shootin 1)
- ZIC4 (Zic family zinc finger 4)

Gene set: CORTICAL SURFACE AREA
